Set: kinetochore assembly (GO:0051382)
Species: Caenorhabditis elegans
Database: WormEnrichr library GO Biological Process AutoRIF
Set type: genes linked to the term through PubMed papers that mention both

Genes (37):
tac-1, ran-1, him-10, hcp-3, dnc-1, spd-1, klp-7, mix-1, gpa-16, dnc-2, gpr-1, czw-1, san-1, mel-28, fzy-1, zen-4, knl-1, lin-5, air-2, knl-2, mdf-1, ego-1, hcp-4, tpxl-1, cyb-3,
npp-15, goa-1, zyg-9, cls-2, klp-18, let-99, rsa-1, rsa-2, cdk-1, cccp-1, F46C5.9, lfi-1
